# Microglia cell, Brain

Organism: Mus musculus
Source: CellMarker 2.0
Tissue: Brain
Condition: normal

Marker genes (1):
- Cx3cr1 (C-X3-C motif chemokine receptor 1): experiment (PMID 34624220)

Papers: Transcriptional and functional divergence in lateral hypothalamic glutamate neurons that project to the lateral habenula and ventral tegmental area. Neuron 2021 (PMID 34624220)
